Organism: Mus musculus
Source: miEAA, GO Annotations indirect mature

microRNAs (17):
- mmu-miR-1187
- mmu-miR-181a-5p
- mmu-miR-1843a-3p
- mmu-miR-3089-3p
- mmu-miR-3097-3p
- mmu-miR-329-3p
- mmu-miR-362-3p
- mmu-miR-466a-5p
- mmu-miR-466d-5p
- mmu-miR-466e-5p
- mmu-miR-466i-5p
- mmu-miR-466k
- mmu-miR-466l-5p
- mmu-miR-466p-5p
- mmu-miR-680
- mmu-miR-717
- mmu-miR-804

microRNA set: sialic acid transmembrane transporter activity (GO:0015136)
